gamma-delta T cell differentiation
Danio rerio, ZFIN single-gene phenotypes, by affected structure or process

The process in which a relatively unspecialized hemopoietic cell acquires specialized features of a gamma-delta T cell. A gamma-delta T cell is a T cell that expresses a gamma-delta T cell receptor complex.

Identifier: GO:0042492
Synonyms: gamma-delta T lymphocyte differentiation; gamma-delta T-cell differentiation; gamma-delta T-lymphocyte differentiation
Parent terms: is a T cell differentiation; is a gamma-delta T cell activation
Aspect: biological process

Genes whose perturbation gives this phenotype (1):
- rpl22l1 (ribosomal protein L22-like 1): (arrested) WT + MO1-rpl22l1 ZDB-PUB-130312-35
